GO term: autophagic cell death
Species: Arabidopsis thaliana
Database: Gene Ontology annotations
Description: A form of programmed cell death that is accompanied by the formation of autophagosomes. Autophagic cell death is characterized by lack of chromatin condensation and massive vacuolization of the cytoplasm, with little or no uptake by phagocytic cells.
Identifier: GO:0048102
Synonyms: programmed cell death by macroautophagy
Parent terms: is a programmed cell death
Aspect: biological process
Evidence codes: IGI genetic interaction

Genes annotated directly (1):
- AT4G08540 (DNA-directed RNA polymerase II protein): acts upstream of or within, IGI with AT1G77890 PMID:33004618
